Organism: Mus musculus (genes given as human orthologs)
Source: Harmonizome dataset Allen Brain Atlas Adult Mouse Brain Tissue Gene Expression Profiles
Set type: tissue
Association: gene-tissue associations by differential expression of gene across tissues
Measurement: gene expression by in situ hybridization

High expression (282):
OR2T8 SPTLC3 TRIM59 PCMTD1 AMBN BCKDHB RNF152 NECAP1 ST3GAL3 AP2M1 TESPA1 PDGFRL NR1H4 RAB30 PPM1A FGFR4 SEC24A MNS1 CISH CA13 TXNL4A FGD5 AP3S2 FAM124B AKAP8
RAB5A GLRB EEF1D HR FAM8A1 SACK1D PGGHG ORAI1 ZSCAN10 UBL3 PFKFB2 CORIN KLHDC8A ROPN1L COPG1 TSSK4 SLC22A3 NANOG VPS52 ANKRD24 NSUN4 CDH23 PGM3 GLS SLC17A8
UBE2J1 PEPD OR13C8 GNAT2 NDUFB9 TFF3 CA3 OPTN NSUN6 RASSF1 SNRPD2 RLN3 NYX ERMP1 IQCJ ITSN1 USP39 TPH2 ELMO1 NAPB USP48 MAPK13 ITGB5 MRPL35 INSL6
PBDC1 OR1L8 VSNL1 SEMA4C RAF1 SLC7A13 TWIST2 OSBPL5 IL1RAPL2 YARS1 ACRBP SPAST BRMS1L MSTO1 GMPS LYNX1 BAP1 HAPLN2 SLC39A7 CHCHD5 GPHN ANKS3 EIF2B3 ODF4 FAM78B
ZNF202 COPA KRT16 DNLZ DDIAS CSTB KLHDC3 MCRIP1 PPP4R1 AMD1 DTNB HCAR2 CCDC124 DDX47 TLL1 RELA NDOR1 EMC6 CHP1 YWHAE PTPN7 NME5 ATP6V1B2 SRGAP3 TMEM106B
GUCY2F LTN1 TAS2R7 C1QB STAT6 MKKS A1BG TMEM127 NSRP1 COG5 KRTCAP2 OR4Q3 FAN1 WDFY3 MED19 POU2AF3 B3GAT3 CHCHD1 NUDT22 TMEM165 RAB11A DNAJC1 FCF1 SLC6A4 CAPZA1
SLC5A1 VPS29 DNAJC5G FNDC8 SOX5 EMD PRSS56 DDX3X FBXO3 ITPK1 DENND5A PCDHB16 SYNJ1 AMTN NUDT21 LOC730159 TBXAS1 VSX2 SDAD1 POLR2M MED21 FBP2 KPNA1 RUSC2 CBFA2T2
PCDHAC1 SLC29A2 TUBGCP3 RMI1 OR56A3 CSTF2 CLEC4D SMAD5 SLC25A17 GJD3 FGFR1 CSGALNACT2 PIK3R4 WEE1 TONSL ALOX5 TRMT112 ATAD3A RASSF4 PLOD2 SPTSSB DNA2 RABEPK YES1 PLIN1
ACSL5 ZNF454 AGPAT3 KDM2B SRFBP1 GPR37 FAM47A WWP2 WDTC1 ZSCAN29 SLC16A9 PPCS FAM163A CHAF1B MMACHC SNAP25 RAD51AP1 SPCS1 ENPP5 CLCA2 STK3 SLC36A4 ATP6V1A ANXA4 NAP1L4
PEX14 ZNF384 KIF26B STK39 CRAT VPS26C CCNDBP1 LEPROTL1 TRAPPC5 RBM11 SH2D7 CNBD2 WDR74 LTAP1 PCSK4 PPP1R3D ESYT1 TM2D3 ATM PKNOX1 BCAT1 COQ7 ADIPOR2 NRIP2 TNFSF13
AP3B1 HPS3 ADAMTS2 SLC12A3 PEX5 ERC1 GRHL2 CNR2 RPGRIP1L ANGPTL1 APBA1 MRAP2 SDHAF3 SYT9 BARD1 AP2A1 KRT84 ALLC DPYSL4 UGGT1 COMTD1 ABRA DNAJC25 AMPD3 NOL7
ZRANB1 MYRF SPG7 EPCAM DYNC1H1 TBX21 FGF19

Low expression (238):
ADAM21, SLC16A7, PCGF5, GDPGP1, MYBPC1, TRIM45, OR52J3, DNAAF19, KCNK5, COX7A1, TMEM202, HPD, PRELID2, SEPTIN12, MMP10, KCNK4, CNKSR1, DYTN, SPMIP8, TTC13, TAS2R10, DNAH5, SLC46A1, ANG, MTX1,
TTC16, EQTN, GPR156, DHRS7B, GFER, TDRD6, IGFN1, CFAP96, GMEB2, CCDC122, CCDC57, SKA1, ICAM5, TTC28, ZCWPW1, TSLIG2, DSCC1, PTER, MNMIP1, RCCD1, DBX2, SMO, SHROOM4, FAIM, MCOLN2,
LPAR4, WNT10A, LYG2, IL5, GPR63, VEGFC, PEX11G, INSM1, C1orf53, SLC16A8, PCDH8, ARL13B, FBXO6, OR6F1, SLCO4C1, FIRRM, RYBP, P2RY1, SRA1, RBM44, ORAI3, APOA1, STKLD1, PDE8B, ZC3H3,
HOXB9, CSAD, SPIN4, LTBR, SLC4A5, PHF21A, KCTD13, CEP57, POU4F2, PNP, SCUBE2, LSM1, DOT1L, DDX54, DAZ2, XPA, MFAP5, TMEM42, CCDC175, FSTL4, ALPK1, STPG3, OR5AR1, MMD, MYBPC3,
CPB1, RASAL3, CRTC1, CCDC154, VSIG4, SORCS2, PCDHA13, GNRH1, SCUBE1, HNRNPA2B1, TRAPPC6A, DGKI, BTBD9, LUM, BSND, MTHFS, KRT34, DRP2, HBEGF, PRSS46P, NSMCE4A, IL7, AMOTL2, CDH17, RNASE11,
C19orf67, PCDHA7, TFAP2B, ZPBP, LHX2, CALHM6, STAC, NPM3, MAN2A2, ACAP3, SLC28A1, HFE, CA7, POLR1F, OBP2B, FIGLA, TMEM236, CALB1, OXNAD1, CCDC182, NR4A3, MSTN, GLIPR2, PPIL4, CFAP90,
CREB3L4, TAS2R31, TARDBP, OXT, SERPINB9, KIRREL3, LRRC8B, SPTB, XYLB, RMDN3, ENAM, VGLL1, DNMT3L, RAB3D, ATP4B, FRZB, CNBP, POR, SESN2, HRH3, TBC1D22B, L3HYPDH, CEL, TET3, GRXCR1,
RAMP3, PXDN, PHRF1, PGK2, RRP9, DNAJC28, SLC41A1, ZNF616, CEP57L1, FEZF2, CHRNG, GNL1, KCNG1, BCAR3, PMPCA, COL7A1, TMEM212, NDST3, OPN1SW, MCUB, UGT2B7, ZNF335, FCGBP, ATP6V0D2, GBGT1,
PKD2, RUMY1, DRC5, PRPSAP1, AP4S1, PRKAA2, PLPP5, ECD, MERTK, TMOD4, SAXO2, CBFB, TNNI2, OR51D1, SH3TC2, GKN1, TP63, SPHKAP, CXorf65, B3GNT2, LINGO3, ERP27, TMEM215, DHTKD1, XKR4,
KIF6, FYRD1, FRMD6, DSC3, MEF2A, PFKFB1, LTV1, SLCO2B1, CPED1, UMODL1, CSE1L, KLC3, DHX32

Gene list: intermediate stratum of r2BM
